Disease: vitamin D-dependent rickets
Species: Caenorhabditis elegans
Database: Alliance of Genome Resources disease annotations
Description: A bone development disease that is characterized by softening and weakening of the bones, hypocalcemia, high levels of parathyroid hormone and hypophosphatemia.
Identifier: DOID:0080883
Parent terms: is a bone development disease; is a rickets
Child terms with annotated genes: vitamin D-dependent rickets type 2A (3); vitamin D-dependent rickets type 1A (1); vitamin D-dependent rickets type 1B (38)
Evidence codes: IEA electronic annotation

Associated genes (16):
- cyp-13A1 (Putative cytochrome P450 CYP13A1): implicated via orthology, IEA based on CYP3A4 (Hsa)
- cyp-13A10 (Putative cytochrome P450 CYP13A10): implicated via orthology, IEA based on CYP3A4 (Hsa)
- cyp-13A11 (Cytochrome P450): implicated via orthology, IEA based on CYP3A4 (Hsa)
- cyp-13A12 (Cytochrome P450): implicated via orthology, IEA based on CYP3A4 (Hsa)
- cyp-13A2 (Putative cytochrome P450 CYP13A2): implicated via orthology, IEA based on CYP3A4 (Hsa)
- cyp-13A3 (Putative cytochrome P450 CYP13A3): implicated via orthology, IEA based on CYP3A4 (Hsa)
- cyp-13A4 (Putative cytochrome P450 CYP13A4): implicated via orthology, IEA based on CYP3A4 (Hsa)
- cyp-13A5 (Putative cytochrome P450 CYP13A5): implicated via orthology, IEA based on CYP3A4 (Hsa)
- cyp-13A6 (Putative cytochrome P450 CYP13A6): implicated via orthology, IEA based on CYP3A4 (Hsa)
- cyp-13A7 (Putative cytochrome P450 CYP13A7): implicated via orthology, IEA based on CYP3A4 (Hsa)
- cyp-13A8 (Putative cytochrome P450 CYP13A8): implicated via orthology, IEA based on CYP3A4 (Hsa)
- cyp-13B1 (Putative cytochrome P450 cyp-13B1): implicated via orthology, IEA based on CYP3A4 (Hsa)
- cyp-13B2 (Cytochrome P450): implicated via orthology, IEA based on CYP3A4 (Hsa)
- cyp-25A3 (Cytochrome P450): implicated via orthology, IEA based on CYP3A4 (Hsa)
- cyp-25A4 (Cytochrome P450): implicated via orthology, IEA based on CYP3A4 (Hsa)
- nhr-8 (Nuclear hormone receptor family member nhr-8): implicated via orthology, IEA based on vdra (Dre)

Further genes annotated to more specific terms (41):
- cyp-23A1 (CYtochrome P450 family)
- cyp-33A1 (CYtochrome P450 family)
- cyp-33B1 (CYtochrome P450 family)
- cyp-33C1 (CYtochrome P450 family)
- cyp-33C11 (CYtochrome P450 family)
- cyp-33C12 (CYtochrome P450 family)
- cyp-33C2 (CYtochrome P450 family)
- cyp-33C3 (CYtochrome P450 family)
- cyp-33C4 (CYtochrome P450 family)
- cyp-33C5 (CYtochrome P450 family)
- cyp-33C6 (CYtochrome P450 family)
- cyp-33C7 (CYtochrome P450 family)
- cyp-33C8 (CYtochrome P450 family)
- cyp-33C9 (CYtochrome P450 family)
- cyp-33D1 (CYtochrome P450 family)
- cyp-33D3 (CYtochrome P450 family)
- cyp-33E1 (CYtochrome P450 family)
- cyp-33E2 (CYtochrome P450 family)
- cyp-34A1 (CYtochrome P450 family)
- cyp-34A10 (CYtochrome P450 family)
- cyp-34A2 (CYtochrome P450 family)
- cyp-34A5 (CYtochrome P450 family)
- cyp-34A6 (CYtochrome P450 family)
- cyp-34A7 (CYtochrome P450 family)
- cyp-34A8 (CYtochrome P450 family)
- cyp-34A9 (CYtochrome P450 family)
- cyp-35A1 (CYtochrome P450 family)
- cyp-35A2 (CYtochrome P450 family)
- cyp-35A3 (CYtochrome P450 family)
- cyp-35A4 (CYtochrome P450 family)
- cyp-35A5 (CYtochrome P450 family)
- cyp-35B1 (CYtochrome P450 family)
- cyp-35B2 (CYtochrome P450 family)
- cyp-35B3 (CYtochrome P450 family)
- cyp-35C1 (CYtochrome P450 family)
- cyp-35D1 (putative cytochrome P450 cyp-35D1)
- cyp-36A1 (putative cytochrome P450 CYP36A1)
- cyp-44A1 (putative cytochrome P450 CYP44)
- dach-1 (CYtochrome P450 family)
- daf-12 (Nuclear hormone receptor HR3;Nuclear hormone receptor family member daf-12)
- nhr-48 (Nuclear hormone receptor family member nhr-48;Nuclear receptor domain-containing protein)
